Organism: Homo sapiens
Source: ChEA3 tissue library, hematopoietic
Content: genes co-expressed with the factor in samples of this tissue

Co-expressed genes (300):
ZNF768, H2AX, EGFL7, NELFB, MAZ, TRIM28, PSMD3, PKN1, KHSRP, CCDC106, FBXL19, PCYT2, MVD, UBE2M, PPP6R1, STK11, UNC13D, SF3A2, SCAF1, CTB-50L17.10, SLC39A3, RBM42, CDC34, PIM1, ATAD3A,
MRPL12, RAVER1, TTLL12, PRPF19, MZT2B, HMGA1, TMUB1, FADS2, FKBP8, SSBP4, IDH2, TRAF7, EIF5A, TMEM250, HDGF, SENP3, UBE2S, U2AF2, PTBP1, TMEM102, CDT1, MLC1, NACC1, MTA2, MTA1,
ZNF777, RAC3, ALYREF, LRFN4, CARM1, RPL13, TOR4A, EVA1B, CTU1, SLC1A5, RALY, TSC22D4, RPS2, DCAF15, LRP5, SDF4, GNB2, CLUH, SREBF2, ZNF653, GSK3A, IL9R, MGAT4B, LONP1, TOMM40,
ZNF598, DAZAP1, ESRRA, KLF16, ABHD16B, TGFB1, PRRC2A, TELO2, ZBTB12, NPW, ARHGDIA, HSF1, CEP131, CSNK1G2, MAP2K2, MED16, CALM3, RANGAP1, BAG6, ZNF787, CPTP, FDXR, LMNB2, DNM2, FASN,
LMNB1, MAP3K11, TYMS, ICAM5, ATXN2L, EIF4G1, PIEZO1, SCRIB, EIF3B, EEF2, DDX54, LSS, R3HDM4, GATAD2A, FAM78A, USP20, STK40, NRROS, TCF15, SLC4A2, UBTF, TRIR, CAPN1, GATA2, AGPAT2,
SPN, HIRA, WDR5, MAF1, SREBF1, ERF, FURIN, BOP1, PFN1, AP1B1, CHTF8, PKMYT1, TNRC18, WDTC1, GJD3, ESYT1, ASPNAT, PYCR2, AKT1, ARHGEF2, SART1, LRRC59, FKBP4, DHCR7, SCYL1,
GANAB, MGAT3, UBXN6, USP5, TLN1, PGAP6, DHCR24, MATK, DGCR2, CAPN15, CCDC85B, MCM2, SPINDOC, CHERP, VARS1, ELAVL1, ZNF865, WDR18, FERMT3, PPAN, DGKZ, TACC3, ENDOG, GADD45GIP1, SNAPC2,
HNRNPL, PPP1R14B, ISOC2, ZNF428, HNRNPUL2-BSCL2, DYNC2I2, STRN4, PRKCSH, PPAN-P2RY11, EGLN2, CENPB, SCAP, UPF1, TLE5, SLC25A10, ELK1, RABL6, RCC2, FZD9, TMEM160, RPS2P5, BTBD2, MBD3, SLC52A2, KIFC1,
HNRNPUL1, PRR12, PTGER1, PCBP1, CBFA2T3, ADAT3, KCNH2, STUB1, PFKL, MRPL23, MED25, ATP2A3, RP11-805F19.4, KLHDC3, YBX1, CALR, GRK6, KCNG2, AP2A1, UBALD1, PHRF1, SH3BP5L, TSR3, ILF3, C1QBP,
RAB40C, RP11-343C2.11, SLC25A1, SAC3D1, ANAPC2, PPP1R9B, DVL1, MBOAT7, SURF4, HSPBP1, CNOT3, CTXN1, TPRN, SMG5, ZNF219, AP3D1, AC002310.11, NCLN, PWWP2B, B3GALT6, INTS1, APH1A, FSCN1, RNF187, FBL,
IRAK1, RPL28, GNB1, TMEM129, MRM1, HMGA1P1, MRPS34, NFKBIL1, TESC, CYC1, NDOR1, KDM5C, DHX37, SEPTIN5, SOCS1, PLA2G3, FZR1, KCNK5, RPP25, NOC2L, NUCB1, GDF15, KLF1, CSK, ANKRD63,
FOXO4, GNAI2, SMARCD2, ECI1, LZTS2, ACTN4, HMG20B, NPM3, NRARP, CPSF1, CENPVL3, AC004556.1, CCAR2, GRK2, RECQL4, VAT1, BSG, NME4, DPP7, RAB35, PPM1F, HRAS, CERS1, SLC7A5, NOP53

Transcription factor: LYL1 (LYL1 basic helix-loop-helix family member)
